bile acid metabolic process
Caenorhabditis elegans, Gene Ontology annotations

The chemical reactions and pathways involving bile acids, a group of steroid carboxylic acids occurring in bile, where they are present as the sodium salts of their amides with glycine or taurine.

Identifier: GO:0008206
Synonyms: bile acid metabolism
Parent terms: is a steroid metabolic process; is a monocarboxylic acid metabolic process
Aspect: biological process
Evidence codes: IBA biological aspect of ancestor

Genes annotated directly (2):
- C24A3.4 (Alpha-methylacyl-CoA racemase): involved in, IBA
- ZK892.4 (CaiB/baiF CoA-transferase family protein ZK892.4): involved in, IBA
